Term: leukemia cell
Species: Homo sapiens
Database: TISSUES (Jensen lab), knowledge channel; confidence from 1 to 5
Description: A cancer cell of the white blood cells. Leukaemias are grouped by how quickly the disease develops (acute or chronic) as well as by the type of blood cell that is affected.
Identifier: BTO:0001271
Parent terms: is a blood cancer cell
Child terms with annotated genes: erythroleukemia cell (27); lymphocytic leukemia cell (2310); myeloid leukemia cell (64); monocytic leukemia cell (10); myelomonocytic leukemia cell (4)
Aspect: BrendaTissueOBO

Genes annotated directly: confidence 4, UniProtKB-RC (2436):
MGAT1, PHKA1, CPSF7, RBL2, CD1D, SUGP1, ASXL1, SLC39A3, SLC2A4, TFEB, BRSK2, ATG7, TP53I11, CCNH, IGSF8, TBC1D4, SLC12A4, DYNC1I2, TGFBR3L, DHCR7, STXBP3, TAF1, CTDSPL2, TOB2, QRICH1,
MED4, RANBP3, ICAM5, XRN2, UVRAG, LEF1, SEC31A, PRPF6, BTN3A3, ZNF395, IFI16, H3-3B, KPNA2, DDX51, SPATS2, DTNBP1, TET2, ATP1B1, SIVA1, SIK3, H4C9, GIMAP5, NUF2, GRIK1, BAG4,
NEMF, TEC, SUPT7L, GTPBP1, MCL1, CTNNB1, RAD50, MRPS16, POLA2, KAT5, RAPGEF1, FEN1, TPPP, INO80, AGFG1, SUN2, MKI67, PLXNA1, MAPK14, PWP2, ZMYM5, TMPO, H4C8, POLDIP3, TRAM1,
PER1, CWF19L2, KIF21B, BCL2L11, ZNF462, ZRANB3, HNRNPA3, KLF16, GPKOW, CSNK1D, ANAPC5, CUL4B, CARD11, DKFZP686D09174.1-001, HNRNPK, DOCK7, FNBP4, BSG, ASXL2, CD3D, PTPMT1, PHKA2, ITK, THY1, INSR,
SLC12A6, FAM234B, CNNM3, NMD3, CLASRP, TAB1, ANAPC1, FAM171A2, PDCD11, SKI, VPS13B, SETX, CENPF, ITGB1, CSNK1G2, ODF2, CHCHD3, PACS1, NIFK, CPSF2, CLCN7, PTPRC, MCM3AP, TRIM24, KANSL3,
DENND4A, CAAP1, HDAC10, GATA3, KAT6A, NPM1, GPSM1, MTCL1, SORBS3, B4DQ47_HUMAN, PPP1R12C, TMCC1, YWHAG, ZFPM2, DENND1B, SIGLEC6, GYS1, OSBPL11, VASP, DSG2, EXOSC2, DDX55, CENPU, GGA2, PSEN1,
PON3, GNL3, TAF9B, PGM3, MAP3K4, CAMSAP2, GTF3C5, PURA, CLUH, UPF3B, CENPT, EIF4EBP1, TBC1D10B, TICRR, CSPP1, PPP1R2, NCK1, SMC1A, SAFB, HIPK1, VRK3, LAS1L, KRI1, DDX41, NDUFV3,
NFKB2, LEO1, WAC, MAVS, GINS2, CCDC86, BCR, EEF1D, ZNF638, PRKAR1B, FLNA, GOLGA4, SRSF11, UTP20, NFIX, ELK4, NELFB, MKNK2, CALM3, EGLN1, AEBP2, USP6NL, STRN3, AGAP2, COL6A2,
RAD21, SRRM2, USP34, MIER1, EPS15L1, MED14, MACO1, TNFAIP3, NOAZFP, MYO18B, HAUS1, ABL1, RANBP2, ACLY, GCN1, PRDX4, EVL, ROCK1, FUS, TPI1, RPS17, TRMT2A, RAD23A, B4GALT2, ZNF521,
FLII, NDRG2, TNPO3, STK11IP, SPRY2, CLSPN, FLI1, GRSF1, CASKIN2, YWHAZ, AMPD3, CRIP2, PRCC, PROM2, SLC4A7, KRT1, EBAG9, EIF3F, ADAR, ARVCF, TSHZ3, ING5, NOLC1, PSMD2, SRFBP1,
DIAPH1, NPTN, PKP4, SIGLEC5, ARHGEF16, ARHGAP17, NUP35, RSF1, UBFD1, CHD3, LSM14A, IGF2BP2, CERT1, ATP8A1, MTFR1L, WAPL, METTL2B, EIF3D, H4C11, PATL1, CKAP5, R3HDM1, BICD2, FBRSL1, MTMR2,
RBM34, HMGXB4, CD109, MATR3, PCF11, RUBCN, ATP11C, SUB1, RNF168, HNRNPC, ZAP70, RNF214, SHCBP1, TNIP1, STAG2, MTA2, CREB1, PHF2, MPHOSPH6, SPN, AFTPH, MPZL1, UVSSA, ARMC10, NUCLEOLIN,
GFPT1, NDUFAB1, MBP, MSN, RAD54L2, MAP3K3, CDK5RAP2, DENR, MBD3, JUND, NLK, SAP30BP, THEMIS, ZBTB5, PRPF38A, AKNA, CEBPZ, ITGB7, RELB, FTSJ3, AFF2, HSDL1, RPL14, PARD6A, RFX1,
SF3A1, ZBTB8A, ADA, LSAMP, POP1, SYMPK, NELFE, ETV6, PPP6R2, THRAP3, MAML1, TROAP, PHC1, YTHDC2, MIGA2, GORASP2, RC3H2, PI4K2B, SLC22A5, SETMAR, KLC1, CLIP1, TMED10, VCP, DMXL2,
CFAP44, HELB, PPP1R14B, RETREG3, PDLIM2, CGN, SFPQ, COASY, BCAS3, BAZ1A, POGZ, ZNRF2, TLE4, MORC3, CNOT12, CNTNAP2, SYNRG, CDCA2, RNF213, DDX59, SSRP1, PMPCB, TAF7, KLC3, NSRP1,
POLR1G, IWS1, SSBP1, ELMO1, STK4, GZMH, TMEM87B, KIF13B, CEP250, TXN2, NUMA1, ECE1, MED24, EGR1, PRKACB, TMX2, HLTF, TMEM87A, DOCK10, CD96, EZH2, FAF1, MACROH2A1, RBM14, PRPF40A,
ILRUN, ITGAL, BNIP2, CUX1, PHF3, PDLIM1, CXXC5, ZNF407, PANK4, LRCH3, RNF14, GAPDH, SNRNP200, NUSAP1, TCF3, SPEN, FMNL1, POLR1A, PHACTR4, RPTOR, ZNF536, FANCE, CCND3, SMC3, TSR3,
ICAM2, VPS35, LASP1, LDHB, TBC1D25, RFC1, TFEC, SLC35F2, TBC1D9B, JPT2, OXSR1, PSMA5, TNRC18, TFR2, LNPEP, CTTN, CD7, IPO8, SQSTM1, XPO1, UBR1, WDR55, H4C15, GMEB2, RRP8,
TCOF1, BPTF, ELF4, APC, PRKAR2A, ENPP1, VIPAS39, SRC, DAGLB, NOA1, TAF15, TXNL4A, EIF3A, XRCC4, ENO1, DNTTIP1, EAF2, MTA1, CDK11B, MYADM, RICTOR, TMIGD2, SAP30, GGT1, CCDC25,
TLR9, ZNF593, SRRM1, KDM2A, LAT, CDC40, CLN3, USP24, PPAN, OSBPL8, RBM15, TOB1, IL2RG, PAK2, UTP3, WRAP53, NOL8, WDR75, PIAS1, SASS6, DKC1, MYCBP2, RBM6, LIPE, CDCA8,
RB1, RAB11FIP5, ROCK2, UPF1, GRAMD1A, UBAP2L, ARHGAP11A, NUP214, HMGA1, ANKRD17, ELAVL1, BZW1, CHAF1A, POLM, NCKIPSD, IRF2BPL, INTS1, ZNF7, ZNF106, TM9SF3, MAP2K2, DDX54, TBC1D1, RAF1, PUM2,
LPXN, IRAK4, ARHGAP15, APBB1IP, MAP9, MON1A, PA2G4, PCYT1A, PLEKHA7, SLC44A2, TMOD3, LMBR1, SNAPC5, MAST3, SMARCC1, SIPA1L3, NPHP3, BPIFB6, FNIP2, CIRBP, NEDD1, ZC3H7B, ZNF598, GCSAM, USP9X,
NOC2L, RAB3IP, PCBP2, OCIAD1, SPTAN1, MFAP1, TRPT1, DLG1, CIC, RBM7, ECT2, ARHGEF12, LMNB2, NFU1, RNF169, GMPS, MICALL1, FAM76B, SACS, CD14, UGGT2, IL4R, CDKN2AIP, LDB1, NONO,
GTF3C2, CCDC88B, STIL, TRIP11, ZFAND5, CDCA3, JADE1, RNF20, WDR3, SF3B2, USP47, YWHAB, BABAM1, ARHGAP4, ANKRD27, LARP1, NRDC, SLC25A46, TJP3, NUP205, RCC2, KNL1, DMTF1, KDM2B, SEC16A,
CDCA7L, SMARCAD1, ADD1, HASPIN, RB1CC1, DHX30, OXR1, NAA15, NUFIP2, WDR70, RAP1GAP, TMX1, UBE3A, TAMALIN, CD3E, ALDOA, BCAR3, TRAF5, DOCK11, ZCCHC8, EIF3B, MAP3K10, PLEC, RSBN1L, DHX32,
RIOK1, ARID4A, MZT2B, TNRC6B, ANXA6, MUS81, STRN4, KIF23, ANTXR2, PFKFB3, SP100, EIF4B, YRDC, GAPVD1, SAAL1, RNF139, TMEM245, DNPH1, ACBD3, JMJD1C, STK38, RNH1, EML4, SCAMP3, CCNE2,
CTPS1, UCKL1, SERINC1, CLPP, ELP3, ZC3HC1, HMGCS1, CRKL, TCF20, FNBP1, FUNDC1, SRPX2, SKA3, ATXN2L, ACAA1, BRD3, CLN6, E4F1, SYNE2, PFAS, BCL3, MPHOSPH9, KDM5C, AGTPBP1, RIOK2,
SLC3A2, SLC25A6, WIZ, CDK2, YY1, EIF4G1, KDM5A, HPS5, UTRN, PKN2, DOK2, MCC, ROBO3, NDUFB2, SNX17, GBP1, KIF2A, APBB2, OSTF1, CCDC120, LYAR, MINK1, CHERP, PPM1G, PACSIN3,
CDC50A, RPS19BP1, CRYBG1, GBF1, NT5C, UBA5, MAP4K1, EPB41, XPO4, ILF3, SIPA1L1, DYNC1LI1, CEP70, TJAP1, C9orf78, TOPBP1, EPB41L2, PJA2, MAP3K7, BRD9, NFRKB, SNTB1, SYNJ1, MAT2B, MDP1,
IKBKB, ZNF362, CDK17, TLK1, UIMC1, SMC4, GRB2, WEE1, PHC2, WDR1, AP1AR, TLR1, VAMP4, RBBP6, ARID1A, MMP17, IQCE, BORA, GIT2, DPF2, CLASP2, ATP2A3, NACC1, PUS7, YEATS2,
NAGK, ELK1, MECOM, BCLAF1, COPB2, TGS1, ZNF318, ZNF652, LIG1, NCK2, FAM234A, MT-ND2, GORASP1, ARID1B, EIF6, DDX24, POLA1, HELZ, NFE2L2, HHEX, XRCC6, USP14, HRNR, MTBP, TCF12,
UBXN2B, ARHGAP35, ARHGAP22, TERF2, EFHD2, PHACTR3, RABGEF1, CANX, EGR2, PTPRCAP, TLE1, DESI2, ATP11B, LNPK, SHC1, DDX46, PRKCD, ABCC4, CBX8, FOXC1, SUPT20H, NFIC, CYBRD1, SCARB1, SMARCA5,
HECA, BARD1, MDN1, PRKD2, SPICE1, ANKRD13D, KMT2D, ADD3, STK17B, SRSF10, DOCK5, MCM2, TOMM22, LMTK2, TBCB, KCNH2, INPP5F, MECP2, ICAM3, BCL7C, LPIN1, MAP3K12, PPP1R35, NBEAL2, ZCRB1,
TESPA1, DCAF6, MANF, BAHD1, PAK1, CALM1, BLTP2, GRK6, ARHGAP12, PHYH, HSPD1, FLNB, DYNC1H1, SSX2IP, ATP5F1A, BRPF3, KPNA4, HNRNPUL1, BLVRA, TSC22D1, NKTR, H4C2, FAM13A, LIN37, PRMT3,
DCAF8, ITGA4, LCP2, B4DMQ9_HUMAN, IVNS1ABP, PRDM10, GPI, PDPK1, DIP2B, ZNF687, RPL15, SRSF2, KDM3B, RPS3, IKZF2, ERCC6L, ARPC3, SETD2, GPBP1L1, WDCP, HNRNPH1, PLCG2, ALYREF, LARP7, ATG3,
KMT2A, SNRK, BIRC5, L3MBTL3, ENGASE, H4C12, SLBP, CCDC88A, ARFGAP3, DNAJC8, SESN1, PLSCR1, EIF2A, PDIA6, SAP30L, NISCH, TNRC6C, HMBOX1, BRD8, BIN1, PSME3, U2SURP, PRKCQ, PCNT, CHMP5,
SOCS1, EP300, RNF113A, KLC4, HBS1L, TMCO1, NASP, NCOA3, TAF1D, PIKFYVE, DBF4, TTLL12, CCDC85B, TP53BP2, KLC2, PSD4, DNAJC5, CLCN6, SON, THOC5, KANK1, SEPTIN1, ARHGAP25, NCOA7, MPRIP,
RASAL3, INCENP, TXNRD1, DTL, TMEM192, ATP5F1B, ARMCX3, DDX42, RANGAP1, CHD9, NELFA, NUCB2, RPL31, P2RY8, CENPC, ASMTL, R3HDM2, CDT1, TUSC2, PSMA2, ZNF180, ATAD5, RPS6KC1, SCML2, NCOR2,
EXOSC9, ZC3H8, HMG20A, YAP1, MICAL3, ZNRF1, DENND1A, CNKSR2, YBX1, CHD4, NET1, DLST, ARHGAP39, SNX5, CTIF, CHAMP1, PFKP, YIF1B, SKAP1, ICE2, LUC7L3, SRCAP, SMAD2, TXLNA, CPD,
NCAPG, AFDN, EEF2K, BMP2K, JAKMIP1, C19orf47, WDR44, SOS1, CDK7, JUN, ACOT13, LUC7L, GSK3B, SNX29, NFATC4, PRP4K, SLX4, MCM4, FKBP5, OSTM1, RIMS2, NCAPH, PDS5A, PPIG, CTU2,
SPC24, CLDN12, ATP2A2, USP32, PARD3, LPP, SMAP2, CPSF6, PJA1, MLKL, USO1, STAT1, PAK4, PTGES3, NUP160, ARFGEF2, SFSWAP, SIRPG, CAMK2D, SMTN, SF3B1, ADAMTS18, RBM33, MDM2, RANBP10,
CBLL1, CACNA1I, POLR3E, RBM27, MIOS, CREBBP, PPFIA3, PHF6, RUNX1, SH3BP5L, SSB, TRMT61A, ITSN2, PHF23, BTN2A1, KDM6A, CPSF4, ATP1A1, TTC14, BRD1, MMACHC, XPO6, SIRT2, PPM1A, PARG,
HDAC4, CEP170, PANK2, NFATC2IP, SND1, MTUS1, PASK, FIP1L1, MYEF2, DNAJC21, ZFC3H1, SETD1A, DUS3L, CEP55, ATAD2, LMNB1, PACC1, HDGF, GALNT5, NUMB, RBM17, FYB1, BZW2, CCDC14, BCOR,
OTUD4, PTPRU, DCLRE1C, SMN2, NFIA, MPO, ULK1, RALBP1, RBM23, HEATR6, STX6, PSMD14, NOP2, NIN, CRLF3, ARFGAP1, DCP1B, ETV3, COG3, CEP162, MYH9, MFSD6, PSMA3, IRS1, BRME1,
RFFL, PALLD, EML3, GOPC, ARPP21, TRIM13, SHTN1, WDR7, FARP2, MOCS2, RACGAP1, PFKFB2, TMEM9, RIF1, TFG, NOB1, TRERF1, COX6C, CCNL2, PABPN1, DCAF10, TDRD7, SG223_HUMAN, GTF2F1, WDR33,
SSBP3, ZBTB21, PDE4A, IL1RAP, PGK2, SEMA4D, CDR2, TRAPPC12, UBR4, ATG4B, DNAJC9, CD44, ITGAV, ABHD17A, SLC2A1, FOXK2, ZHX1, ARHGAP45, CCDC28B, MADD, AKAP8, SRP72, HSD17B4, PDCD4, GTSE1,
BET1L, DYRK1A, NKAP, TRAFD1, GTF2B, SPAST, ELOA, RAB11FIP1, ITCH, TLE2, TOM1L1, ARAF, HMGN3, MICAL1, LCK, PPP4R2, PTPRJ, TDRD3, NUP88, RBM14-RBM4, TFRC, C1orf174, UXS1, RALGAPA1, TRIM28,
CNTN6, IMPA1, XPC, TSC2, MCM6, TCP1, GPATCH2, MED12, PRKAB1, DBNL, PTPN18, NCSTN, GTF2I, FOXD3, CTNNA1, PTPRE, STRN, BLM, ANKLE2, TSFM, PRR12, NOC3L, NTRK1, TKT, PDAP1,
YAF2, RADIL, PGRMC2, ADARB1, TBC1D5, EME1, ADI1, MBD2, JAK3, SYNJ2, SMARCD2, MLLT3, HJURP, RBM5, CEP72, C1orf198, BRAF, PHF14, MCM10, CD33, IRF2BP1, WDHD1, ATXN7L3, NCAPD2, ANKHD1,
EMD, ARFGEF1, H1-5, EAPP, ATF2, RASGRP4, PXN, CNPPD1, KSR1, SELL, INTS10, ACAP2, TFIP11, CD48, SSH2, HIRA, KIF21A, TASOR, DOCK4, HDAC7, SF1, ITGA2B, PRKDC, ZEB1, CCDC88C,
PPFIBP1, CHTF18, ARHGEF1, ZNF451, EMB, EMC1, GATAD2A, SMN1, B2M, PELO, U2AF2, TXLNG, OSBP, GPS1, ACD, GPSM3, SUZ12, HEXIM1, DIDO1, PTPRK, CBX5, ZNF232, ARPC1B, KIF1C, SUGP2,
MORC2, DPH2, MTREX, C2CD2L, MAP3K2, LMO7, GLMN, BAP1, WBP11, PTPN11, CHEK1, CCDC97, MAP7D3, SBNO1, CD247, ANLN, CLDND1, LIMD1, MAGEC2, TRPM2, F5, ST6GAL1, RPL37, RCOR1, PRKAR2B,
MTRES1, PHF21A, CABLES2, TPD52L2, EXOC4, H4C3, CERK, VSIR, C1orf35, EMSY, MLLT10, ZNF706, RALGAPB, NRBP1, CDC16, MYH10, ITGAE, SMNDC1, COPA, KHSRP, SLC12A7, WDR24, CDS2, MEN1, DCAF5,
PGM1, CCDC9, APEX2, PI4K2A, NACA2, AHCTF1, KPNA3, PUM1, CSNK1E, H3BPX4_HUMAN, PDZD7, RPS7, ZFAND2B, ARHGAP32, NACA, TSLIG2, TTC7A, DBN1, WDR62, DNAJC1, VAMP5, SCAF4, PHTF1, CALM2, PHF12,
PLXNB1, BIN2, MLX, PHRF1, PKM, TBC1D22B, NUP98, CEP43, STPG1, TAF3, MYO5A, AATF, PPA2, ARL6IP4, DDX20, MPP2, GIGYF1, BATF3, KCTD7, CXCL8, SLC38A2, RBBP4, FOS, CLDN15, NCAPD3,
PINX1, STK39, SIT1, CSTF3, ITPRID2, MCRS1, RUNX1T1, IKZF1, ADGRE5, SAC3D1, POU3F2, FRA10AC1, HDC, PI4KA, GAS7, ZFYVE19, CRTC2, SPTBN1, TBC1D10A, GOLGA8A, PTPRB, ARID3A, CAMSAP1, NDRG1, PTPRF,
CD82, CCDC137, PRKACA, SMC6, SF3A3, PAPOLG, MRPL4, CENPV, LGALS1, GPATCH8, FAT1, ITSN1, HDAC3, CDK13, UBE2E2, REV3L, CDK6, TBC1D22A, RCSD1, TENM4, RPRD1B, SSBP4, CHRNA1, CTR9, PPME1,
CIT, ZZEF1, TRMT112, PARN, DNM1L, ATF4, EIF2S3, ZC3H18, CDK12, MAP1A, FRY, DENND4C, ELF1, AFF4, F8WCA3_HUMAN, BRWD1, PHF20, USP11, ARHGEF11, MARF1, FZR1, RAI1, NSFL1C, MYO18A, PFN1,
HSPA14, PSMD1, SNX16, TET1, NOP58, RBM10, RRP12, CAD, PRRC2C, RBMS2, RBM3, HTT, SCRIB, NCOA5, ARFGAP2, MAP4K4, TAL1, SNAPIN, EVI2B, GCFC2, FRAS1, HOMEZ, GAK, DDI2, PPIA,
MED13L, UNG, NIPBL, RPS6KB1, PGRMC1, RBM25, FRYL, MLH1, TP53RK, SMCR8, CDC42EP4, SNRPA1, CLMN, RMDN3, MED1, PGAM1, DSN1, ESPL1, RAP1GAP2, DEF6, ARID4B, ADGRL1, CLINT1, AAK1, TPR,
TWF2, MACF1, SLA, PDE12, SMG7, CLEC4E, SNTB2, PRKAA1, ADNP, ASPM, ZNF496, PAXBP1, PPP6R1, PRG2, AKAP11, RBM15B, CASC3, TOP2B, ZMYND8, LRRC47, PAICS, SNAPC4, CHD7, CPEB1, PRKAR1A,
PIP4P2, DHX34, ZNF446, SEPTIN5, NEO1, LARP1B, GMIP, LRCH4, ATP5IF1, PTMA, BUB1, CADM1, MEPCE, ARHGAP5, STAT5B, FERMT2, RBMX, NDRG3, PPIP5K2, PIK3R1, ENC1, RAD9A, IQGAP2, DCAF1, MPHOSPH8,
SLC4A1AP, DNMT1, SMG9, WIPF1, ZC3H14, H1-10, UBR5, CD3G, CCT8, TRIP12, BCCIP, MIER3, HIVEP1, BOD1L1, SETBP1, ATRIP, CSTF2T, HNRNPD, SIRT3, RAD18, ARID3B, HPS4, HNRNPH3, VIRMA, PPFIBP2,
HNRNPM, TACC3, CBL, HPGD, BCL2L2, SH3BGRL3, NEK9, SSBP2, BTN3A2, UBR2, LRWD1, HSP90AA1, EPB41L5, AHNAK, DNTTIP2, AKIRIN2, MYO9B, FOXN3, HTATSF1, USP13, WRN, AAGAB, ZC3H11A, ANKRD11, VCPIP1,
LZTS1, CDC25B, NUP133, EIF3G, PPP1R12A, PPP4R3A, BLTP3A, MAF1, UBXN1, SH3BP1, IFNAR1, ALCAM, CEP170B, OS9, SRSF6, YWHAH, STUB1, BAZ2A, AKAP13, ASF1A, ZNF609, MTMR14, SYTL1, GIGYF2, CSTF2,
ZCCHC24, ARSK, NAP1L1, EPRS1, NBAS, KIF22, SENP3, RPS8, LAMTOR1, GRIK3, PDE11A, CAPG, ATP7A, RPLP2, SPAG5, SIK2, ZBTB20, RAVER1, LRRFIP1, RBM38, CDC27, ZMYM2, VPS26B, HIRIP3, CEP76,
TMEM230, CEP89, ITPR3, TNIK, LEMD3, RPS6KB2, MAST2, MLST8, LAX1, CBFA2T2, PPM1D, PDE7B, FUNDC2, TRIO, TMEM131L, IGF2BP3, CARMIL1, JUNB, CLNS1A, NSD2, BBX, TSC1, ABRAXAS1, CR2, TFE3,
ZNF639, SLAMF6, SLC4A2, CKAP2, PSMC4, UTP14A, DDB2, FUBP3, SRPK2, NSMCE2, EPOR, PTK7, CCT3, MARK3, PTPRA, COPS7B, STAU2, CD2AP, MPC1, TPMT, PPFIA1, CHD8, SYNE1, MVB12A, PDIA3,
CIZ1, TENT2, MEX3B, GGA1, NAB2, RPS6KA3, UBL4A, PEBP1, RNF130, PAG1, GSDMD, CRAMP1, CD1C, IGF2R, CEP131, NECTIN1, ARFIP1, HSPA4, STX10, SLC7A1, KIRREL1, LAMA5, CRTC1, GTF3C3, KIF1B,
PRPSAP2, MTDH, B7Z8C9_HUMAN, ICAM1, TIAM1, SIPA1L2, SMC5, PTPN6, ISL2, LY9, SAFB2, PAX5, HIVEP2, RPL22L1, ZC3HAV1, ATF1, ALS2, CD28, TUBGCP3, VIM, ZBTB3, DOCK2, KCNAB2, EIF4ENIF1, EDC3,
FRMPD4, STAM2, GSK3A, CDC23, PDS5B, GRAP2, ELF2, WTAP, TYMS, BAD, CAMK4, SYDE2, ZC3H15, ABL2, RNF208, EIF5B, MRTFA, FAM169A, CDV3, LRFN1, NUP93, NUP210, C1QBP, ATRX, PTPN7,
SSR1, KDM4B, PI4KB, APEH, DGCR8, SPATA2, TMEM179B, N4BP2, STAG1, EHBP1L1, CDK1, NAP1L4, CD1B, DDX10, SCAP, WDTC1, PBRM1, RAPGEF2, KIF2C, DCP2, G3BP2, NCBP2, CHTF8, LIN9, PRR11,
RRM2, USP16, P2RX5, SCAF11, GATAD2B, ATP5ME, ZFYVE16, ATF7IP, USP5, SCD, TMED1, ATL2, KMT5C, CKS1B, ARHGEF2, DOK1, FAM133B, ITGA2, SMARCA4, ZNF600, LCP1, E2F1, MTMR3, GTPBP4, PURB,
PRNP, SUPT6H, DNAJA1, AKAP9, SETD1B, PHF8, BUD13, TXNDC9, ARHGAP19, FOXJ3, BRF1, ESF1, ALKBH5, WAS, RTN4, CHD1, FAM8A1, FOXO3, RREB1, DHX36, SLC9A1, HSF1, RBM39, EDC4, WNK1,
USP15, LARP4B, REEP1, BRAT1, EIF2B5, CPSF1, FBXO4, PEX1, RNF4, ZFR, CYB561D2, MPHOSPH10, FKBP15, RETREG2, FXR2, AKT1S1, MAP3K11, SUV39H1, BCL2L2-PABPN1, ERI1, SNX15, PNISR, MTMR9, CDC5L, SERBP1,
UBN1, BST2, CLK3, MAPKAPK5, THUMPD1, SORT1, GRIK5, RAB3GAP1, RER1, SLC6A6, SHKBP1, WWOX, ACACA, RIPK1, TGM3, CLPX, DVL2, MAFK, P2RY11, EPS15, PPP2R5E, LIMA1, PRKCI, ZKSCAN1, MRPL16,
SP110, NEDD4L, UTP18, PLEKHA1, CHAF1B, TOP2A, CDCA5, SMARCE1, LRRFIP2, DOT1L, EHBP1, PAPOLA, USP42, SEPTIN2, PSMF1, PNKP, NEK7, CRTC3, TNRC6A, ATP13A3, FLVCR1, DNAJC17, SEC24B, KDM1A, TMF1,
ANKS6, KANSL1, ESYT2, TBC1D2B, LIG3, FCHO1, PPIL4, CARMIL2, FBXO38, RPP38, EIF2B4, RHBDL1, CACYBP, ABCC1, RPP30, CNOT2, TNFRSF8, SBF1, RALY, DMAP1, ERC1, TTLL4, KPNA1, OGFR, DNM2,
IBTK, RGCC, ARHGDIB, COIL, CD83, ZFPM1, SH3KBP1, NUP107, SRRT, MAPK6, NUCKS1, CDC37L1, OTUD5, TAF6, MGA, CD38, SNX2, JAM3, N4BP1, SLAIN2, BYSL, TUBB6, NOP14, CCNL1, PAX2,
HDAC1, FNIP1, ZDHHC5, RNASE2, HNRNPH2, ITPKB, DDX21, JPT1, FBXW9, CFL1, RRP9, CCDC61, NFATC2, MYBL2, COG6, NOP56, USP8, RSL1D1, NCAPH2, IRF2BP2, CLTC, DCTN2, TAOK1, DCTN1, ZNF830,
TOMM20, MRE11, GAB2, SNRNP70, SFR1, RRN3, EIF2S1, TOR1AIP1, NUP62, NR2C2, GTF3C4, HERC2, INPP4A, EXOC1, ZC3H4, TMEM184B, NFIL3, HYOU1, KTI12, AKT2, DNAAF2, EIF5, SYK, CHMP7, SVIL,
AMPD2, GOLGB1, CTCF, BCL11A, IER2, UBASH3A, LSP1, MAPK3, SAMD4B, MAP4K2, NOL9, GOLGA8B, RGS14, IPO5, RIC8B, SLC5A10, LY6E, CSRP1, GOLGA5, XRN1, SART1, DTD1, H4C4, MARCKSL1, NUP153,
PLEKHA5, ANTXR1, PCIF1, SSU72, BRIP1, HNRNPA2B1, AKAP1, SENP7, NDUFS3, RCOR3, DNAJC2, PSIP1, EPN1, STK10, SUDS3, MYBBP1A, POLR2A, HNRNPU, NRAS, SLC23A2, SLC1A4, KHDC4, TASOR2, YWHAQ, KISS1,
DYNC1I1, RBBP8, NEK4, TIMELESS, ZHX3, CAPN7, SDE2, NR3C1, FOXJ2, IFT38, RABL6, HERC1, SALL2, PHC3, RFX7, APOBR, MATK, FUBP1, UBE4B, PLXNB2, SIN3A, AP2A1, RYBP, TOM1, RFTN1,
WDR77, FADD, ABLIM1, TDP1, RERE, EIF4G3, POMP, TJP2, PPP6R3, MTSS2, SASH3, HMGN1, CD47, KHDRBS1, VPS13C, JADE3, IL27RA, ARHGAP30, MLLT6, ENTPD5, STMN1, FXR1, NF1, TUBA1C, EIF4EBP2,
MCM7, NARS1, PSRC1, CCNT2, RNF8, SERPINB6, MYC, PHF10, SLC29A1, OIP5, SPAG9, ZNF777, HDAC2, UBA1, TFDP1, STRIP1, TRAPPC3, PANK1, PIK3R2, MYDGF, OGA, PHIP, WDR59, STXBP5, PTPN4,
TARDBP, HUWE1, TWF1, RAB1A, ABRAXAS2, HAUS6, ZC3H13, AMBRA1, TOPORS, SLK, UBXN7, SIX6, NEDD4, KIDINS220, RABEP1, PDZD8, ZBTB44, UFD1, SLC39A6, GSDME, TLK2, PML, ACIN1, SNX1, NEDD9,
SIRT1, H4C13, PPP1R13L, NIBAN2, EIF2S2, EOMES, FAM114A2, CLASP1, CD5, GYPC, ARHGEF26, MIDEAS, FERMT3, PPID, MIS18BP1, RAMAC, ACBD5, USP36, NCOA2, OSBPL3, H3-3A, YBX3, XRCC1, TP53BP1, RAET1G,
CD207, NCOR1, ZYX, MYSM1, RBL1, PNN, STT3B, TERF2IP, AIDA, TBC1D15, NCBP1, VANGL1, RRP1B, REPS1, RPS6KA5, MYNN, H4C5, C2CD5, SIMC1, RNF34, TAPT1, ARMC1, TBC1D10C, LARP4, SRPK1,
NUP50, RIC8A, PRRC2B, KCTD12, HDLBP, LDHA, PLCG1, TTK, STARD3NL, EI24, IP6K2, CIAPIN1, CCAR2, SURF2, NSUN2, SGTA, BOP1, HCFC1, MAP1S, ERBIN, VPS13D, ZBTB7A, PSMC1, MED13, ITGA5,
ANAPC2, AFF1, RIC1, TFDP2, POC5, GPHN, SULT4A1, BCAP31, H4C16, RPL26L1, EIF4G2, H4C14, MBD1, NT5E, NSL1, LRBA, PXK, NUP188, CIRSR, RSPO4, HP1BP3, BCL11B, MAPK1, NFKB1, SLC7A6OS,
LATS1, PRIMPOL, SGPL1, XRCC5, ZRANB2, UBAP2, SNIP1, ARHGEF6, EIF2AK2, NLRP1, DEPDC1B, DLX4, ATXN2, SMG6, HNRNPA1, RANBP1, PIEZO1, PTPN13, H4C1, IFT140, HSPA8, WDR13, ITGB3, TANC2, IK,
ARAP1, TAGLN2, ZNF184, RBM12, MSL3, FKBP10, NBN, H4C6, NDC1, SLC39A14, EHD1, STK3, EP400, ERF, PTPN23, ICE1, MCM3, INF2, CCNYL1, HCLS1, CAB39L, HNRNPDL, IQSEC1, PCM1, PKN1,
HACD3, TMEM26, ARHGAP9, SLC24A1, PALB2, TTF1, SP3, MAP7D1, MAP4, HDAC9, PCBP1, PARP1, ANKS1A, BRCA1, SMARCA2, METTL3, CAP1, RPS2, CACNA2D2, TSC22D4, MFF, PWP1, GTF3C1, GCH1, PDCD5,
ANAPC4, XKR8, SHANK3, POM121C, ALB, AUTS2, RAB8B, NADK, DSP, BRPF1, PUSL1, SCN8A, TACC1, HEBP2, PIK3C2A, NIPAL3, OBI1, SAMD1, RAD23B, SENP5, CCDC6, KLF12, SLC26A6, EIF3J, ESYT1,
SMARCC2, WRNIP1, ADAM10, LTV1, BLOC1S3, MIA3, MRGBP, USP10, ARHGEF7, EEF1B2, CNOT4, TLN1, HECTD4, PHLDB2, PLCL2, CBFA2T3, NHERF1, MAPT, ETS1, CHMP3, PYCARD, PTPRS, GIT1, VPS50, MLL4_HUMAN,
GLCCI1, GRB10, SMG1, TLE3, GRIPAP1, STIM1, ITGB2, BOK, BIRC2, GAS2L1, GLE1, WNK2, ZNF148, FGD3, MRTFB, FAM120A, CD226, KAT7, PRKCA, ZNF292, DNAJA2, AP3B2, UBE2O, DMTN, TENT4B,
SLC1A5, CORO1A, TAF4, PAGR1, VAV3, SCAF1, MELK, RPL18A, STX7, G3BP1, TBC1D12
